Gene list: PBX1
Species: Homo sapiens
Database: Harmonizome dataset ChEA Transcription Factor Targets
Description: pre-B-cell leukemia homeobox 1. This gene encodes a nuclear protein that belongs to the PBX homeobox family of transcriptional factors. Studies in mice suggest that this gene may be involved in the regulation of osteogenesis, and required for skeletal patterning and programming. A chromosomal translocation, t(1;19) involving this gene and TCF3/E2A gene, is associated with pre-B-cell acute lymphoblastic leukemia. The resulting fusion protein, in which the DNA binding domain of E2A is replaced by the DNA binding domain of this protein, transforms cells by constitutively activating transcription of genes regulated by the PBX protein family. Alternatively spliced transcript variants encoding different isoforms have been found for this gene. [provided by RefSeq, Mar 2011] (NCBI Entrez Gene Database, 5087)
Link: http://www.ncbi.nlm.nih.gov/gene/5087
Set type: transcription factor
Association: target gene-transcription factor associations from low-throughput or high-throughput transcription factor functional studies
Measurement: association by data aggregation

Genes (2097):
HSD17B7, C7orf25, WDR89, METTL4, DEFB136, TNFRSF8, TCF7L2, SPOCK2, HADHA, EIF4A1, SLC5A2, MEA1, MAOB, AGL, MPP4, C12orf60, HSD3B1, TEX13A, PDE4DIP, HLTF, APOBR, TBX22, TIMM10, ZNF763, TSPAN3,
KCNMB2, RNF6, TOMM40L, ADTRP, PEX5, OR5M10, ZNF8, LY6K, FAAP24, LYST, TMX4, HEMK2, MUC13, SPTAN1, PNLIPRP1, SPRTN, SPRED1, MAB21L1, ORMDL2, STX17, CNDP1, NOMO1, GPR19, GPR12, EXOC6,
PKP1, PREX1, UTP20, CCR9, PTMA, MPZ, ZNF365, ZNF418, GREB1, SDF2L1, TNRC6A, RPL41, ANKHD1, FAM110D, PRX, CACNA1A, PAQR3, COX6C, MGAM, RETNLB, SLC25A25, RAB11FIP2, TREX1, CST6, GEMIN4,
ISYNA1, ACTRT3, FAM53B, SLC35B1, OR2W1, NCK1, FLJ30064, SRPRB, KRT1, LY86, MOB4, LMBR1L, SASH3, NXPH2, OR2L3, PDCD4, POU2AF1, SLC1A3, RAI14, MBIP, FAM131C, TASL, SLC41A1, CYFIP1, IKBKE,
ZNF117, SEH1L, ASCL1, RBM19, SARS2, SPTBN1, MAS1, INTS7, HAGH, KRTAP10-11, RGS4, OR10A3, CBLIF, ARPC2, BTF3L4, LECT2, TSNAXIP1, MUTYH, CIAPIN1, SLC9C1, MLANA, FIRRM, C2CD4B, SYTL5, MBD3L2,
SCML4, YTHDC2, FHIT, ZNF679, SH2D3C, DAW1, VGLL1, BMP10, PGA5, UGT1A3, IFT56, SENP2, PNMA6A, TTLL2, ARSJ, CD8A, VSX2, AP3M2, SLX1B, CCT8L2, LATS1, RFX7, GCLC, OR4C16, SLC29A2,
UTP18, OR52E2, WFDC9, ZNF564, CRB1, L2HGDH, OXER1, POTEB, FLJ44674, EPHA7, TSPAN10, VPREB3, BROX, ATRAID, CACNG2, MAX, WNT2, LOC399898, RMDN2, BTNL9, ZBED10P, ZNF335, HADH, UNC5D, AKAP8L,
ABCG1, ENSA, MRPS11, PDYN, MFAP3L, GALK2, GSPT2, TMED8, UCP2, NUDT9, RSPRY1, CDV3, KIFAP3, MRPS23, SUPT4H1, IWS1, ZBTB20, TBCEL, ETAA1, LRPAP1, NADSYN1, DEFB104A, NOAZFP, CAD, ZNF165,
PALS2, HBP1, ZFAND2B, GYPC, TMEM268, NR2C2, SELENOI, TERT, SERPINA5, KAT7, CLCA2, PPIAL4A, OR5D14, INPP5A, FLJ46365, OR5B3, COMMD9, PLPP3, GIMAP6, SLC25A24, UBQLN4, PSKH1, ZNF282, RGS3, ARHGDIA,
HERPUD1, PKD1L1, H2AZ2, LHCGR, CD38, ARSF, NEUROD2, GGT7, MST1R, MAP3K11, RBM4, HTR2A, SELE, OR8U8, GPRC5B, CYB561D1, SLC49A4, AMBN, BBX, ANKHD1-EIF4EBP3, DCTN4, PLS1, KLF8, TOPBP1, NIPAL3,
TSHZ1, RBP2, TOE1, PRKACA, KIAA0930, ATP9A, SLC6A13, FZD2, FCN1, ACSM2A, SPATS2L, CDKN3, OXA1L, CT55, LRFN5, ZMAT4, KRTAP8-1, COPA, STARD13, PARVG, MTMR3, RSPH3, PLGLB1, FBXW7, S100A8,
CAPN13, SIPA1L3, TFF3, KLF5, CEACAM7, KCNK5, PPAN, KLK8, DIRAS3, TOP2A, BMS1, GAB3, FER1L6-AS2, DQX1, GJA5, CDH20, CACNB4, TGIF1, NFKBIE, SLC5A6, ARG1, TOR3A, DEFB121, THBS4, ARL3,
GNPNAT1, GPR108, TRIM45, LHB, BPGM, IFT80, RASAL2, ACTR1A, ZDHHC9, SYP, ZNF536, HGS, APTX, GPR150, ZNF678, PSME3IP1, ZNF613, CMTM5, INTS13, TEX14, SH2D4B, ALDH2, RSPH4A, YIPF1, TSHZ3,
CP, CDC25C, PLA2G5, FLJ45508, PADI2, TARS2, DKK4, KRTAP2-4, SCT, KIRREL1, RIBC1, FRMPD2, FUT9, GLRA3, KCNA6, MAT2A, MPP1, OR4F3, ABCB9, TMEM14C, CATSPER2, FAM135A, HADHB, GFOD3P, DCAF7,
HACL1, SLC18A2, TCEAL3, RMI1, MGC15885, NR1H4, CLCN1, TM4SF1, KRTAP12-4, DEFB127, TRPC5, TCIM, ELMO1, TCL6, CSAG2, DUSP12, GARRE1, ADAM19, OIT3, TSPYL5, LEMD1, LRRCC1, OR1D2, HFM1, APBA2,
ARL17A, SMIM3, PCDHGC4, F13A1, ALG8, PAEP, DNAJB5, GNG2, LDLRAD4, ZMAT3, UPK1B, RGS17, METTL18, SAG, ACY3, DCD, DES, OR12D3, CRYGB, NMU, ART3, SLC22A14, C7orf33, UFSP2, ALPK3,
NAIP, ZNF655, PDZD7, KHNYN, HNRNPK, GSDMB, SLC41A2, MOG, PCF11, HYAL1, PPDPFL, CHAF1A, RABIF, ANOS1, NRG1, MBTD1, TRHR, DCLK2, PLA2G2D, MS4A1, IL1RAPL2, DENND2B, HAO1, EDF1, ANGPTL7,
CCDC43, RANBP6, MYG1, NES, SCAMP3, RAB7A, GCNT4, CFL1, ZNF718, DYNLRB2, SPATC1L, NR4A3, HRH2, PPFIA4, OPN5, ABCC13, FMO4, FAR1, ZBED8L, AIFM1, AAMP, EMID1, FREM2, SERHL, RAD54L2,
PTTG2, LYPLA1, ZBTB8A, LCE2A, TSC22D3, CLUHP3, ITSN2, PPP2R2D, FLJ32955, KHSRP, SPTLC2, REXO1, UBAP2L, EMC7, RAP2B, SGK3, CT45A6, MED15, SDHA, EIF4EBP3, AKAP4, IL1A, PMP22, AMPD3, MAMDC2,
UBR7, SINHCAF, SRM, SYNJ1, S100A10, SERPING1, METTL9, IP6K1, CLDN12, MTTP, CCDC14, RPP25L, BMP4, ZNF709, ROMO1, LAMTOR2, ECM1, NEXN-AS1, IDS, SCP2D1, ASIC2, GTPBP1, DLGAP2, ARSK, RGS12,
LMTK2, TLE1, OR2T33, VTN, OR51A2, KHDRBS3, BCL6, DDX17, CASK, KLHL5, NGF, OR52E4, ALG1, FAM135B, SALL4, POU1F1, THAP3, NUFIP2, B3GNT8, PKP2, MSRA, SFTPC, ERGIC3, TES, ACTA1,
RPL36AL, OR4M1, HNMT, ABCA7, GRB2, RBMS3, PDE1A, FPR2, CLCN6, SWAP70, NT5C1B, KLF13, FOS, AGTR1, P2RY14, MED21, CBX5, SPN, CFAP20, FKBP3, TMEM26, CDX1, GABRG3, ZNF384, MINDY1,
GJD2, SSX3, PGK2, RYK, TRIM51, LRRC8D, CCL3, GPT2, CFAP141, TDRKH, RUMY1, CABP5, OTUD5, CREB3L4, STOM, CAMK1G, OR2A14, OTUD7A, KIF25, DLK1, EEF2KMT, LINC02873, PRAMEF2, GMCL1, TSC1,
NOS2, TPO, SSBP3-AS1, PDZD2, ZSWIM4, OAZ3, BCL2L1, IGFLR1, MYL11, LGMN, PDE4D, TBX3, LAMB3, PSMC4, ZNF410, PIP4P1, DOP1B, SLC2A9, FCGR1A, RORA, OR1F1, PRDM13, ZNF648, OR14I1, SUCO,
SLC71A3P, CD48, MAD2L2, STIP1, RAB11B, MRPL55, APOA2, RFPL3, DLG2, AKAP13, ZNF92, SLC35D4, PLA2G1B, ST14, RXRG, C8B, CREB3, PHF14, SLC25A35, ACSL5, OR13J1, ANP32E, PHOSPHO2, CSNK2B, OR2T27,
PIGT, SHC4, SPATA19, SEC14L3, NCSTN, CHST7, GARNL3, CARS1, PACSIN3, HNRNPUL1, ZNF142, SETMAR, FBXW10, REEP1, MORC2, PCDHB10, PTPN20, GTSF1L, MED30, SMTN, OR2T3, EDA, PHTF2, SNX16, VPS36,
RNF20, AGPAT1, ANKZF1, OR2A12, SCN7A, SUFU, ZNF695, SCO2, TRIM4, LINC00652, RFX6, SOX5, OR5B21, SNTG2, CLDN18, ENPEP, CCN5, TMEM100, CLDN11, DCAKD, TTPAL, CHI3L1, LTAP1, GFER, OPHN1,
HMGB1P1, OR6C65, RBP3, LAPTM4B, OR4F21, KLHDC3, WNT5A, SEPHS2, LY6G5B, H4C16, OR6B1, DIABLO, PCDHGB6, CHRNA1, CFC1, SARNP, OTUB2, PNPLA8, EPM2AIP1, SIGLEC9, KRT36, SAMD15, KRTAP19-4, PAX6, PLXNA4,
TICAM2, LGI3, GABBR2, BOLA2, ZBTB1, SLC10A4, SCAI, UBIAD1, CELF3, HGD, NHLRC2, TDRD5, A4GNT, OR11H1, FANCM, TMEM25, RBBP6, KRTAP9-2, CCL4L2, TIPE3, SEC14L1, PHAX, TAS2R40, CAPN5, IGSF3,
ASPH, SLC25A12, ZNF530, BZW2, ATP13A4, OR14K1, FAHD1, CBY2, TMSB4XP8, FAM120AOS, ALG10, MYOZ2, TYRO3, MTCH1, ZNF41, LENG9, WBP11, DOK5, LAMP5, FMO3, SYNPR, KLRC1, OR4C6, BMP3, UBQLN3,
PRCC, ASB11, ZNF449, TSSK4, MGLL, NUMB, SSX9P, PRKD1, MTMR7, SPRR3, SETD6, DHCR7, TMX2, GLI2, KRT23, PXDC1, NFE2L1, FLJ43763, FRMD5, IRX5, FAM90A1, CAV3, CHMP4C, COXFA4L2, OR10G2,
FLJ40712, PIWIL2, ERMAP, ZNF567, TXNIP, COX6B1, AWAT2, OR2A5, BPIFB2, HBEGF, KRT82, MOV10, LAIR2, CCL4, ACP5, GPM6A, PI3, PSMA6, B3GALNT1, IL4R, HLA-DPA1, SIM1, OR4L1, KLRC3, ZBTB14,
SLC13A4, CNOT9, GIP, EPPIN, APPL1, EID2, NOCT, DACT1, OSCAR, CHRNB2, SARS1, NAGLU, CYP26C1, ECE2, BANF2, BATF3, CNOT3, KLK14, LPA, NUMA1, ASCL4, OR5M3, ZYX, EXOC8, CDH12,
CDC37L1, ELK4, PPFIBP1, B3GNT6, GH2, FBLN5, OR13C2, SORBS2, JPT1, PBX3, LIX1L, PITX2, PDILT, MTHFS, PFDN1, ZNF182, SUN5, CMAS, PAK5, ZNG1A, POP4, KCNE2, LAIR1, SERP1, PAX2,
PODN, MYOCD, NEK6, PTPRO, B3GALT5, SRPX, SSX2, P2RY6, CAPRIN1, CA8, CATSPERG, PARP2, NMT1, AKIP1, SP3, ZNF226, SIRT5, OR4C46, LMO3, ARSG, ZBP1, HINT1, TNRC6B, WFDC2, SULT1E1,
OR11H12, CHAF1B, NSUN5P2, RAB33A, MAP6D1, AMD1, LOC400464, NPR2, GREB1L, CDH16, PLAT, SLC49A3, C1orf35, PC, TPRG1L, RABGGTA, OR51T1, GLUL, RHOJ, PRICKLE2, RPS9, IL36G, HACD2, LCE1E, RWDD4,
ELAVL2, RPUSD3, ADAMTS14, PHF6, CCZ1, GPANK1, JUP, FAM111B, BCAT1, UBE3B, CCT3, ACSS2, ASTN2, TKT, GPA33, LTB4R, OR4A47, ERAP1, CKAP2, C1orf146, ARSD, RUNX1T1, JPH2, TLR3, TRIM31,
C15orf32, MTF2, ARMCX4, LINC00315, EDDM3A, GAS7, MECP2, ZNF681, PRPS2, ECHDC1, PRH1, GRK3, SEC16B, DUSP23, CXCR1, RTRAF, NIPSNAP1, MED19, ICOS, FAM47B, LIN37, CEP44, USO1, IL9R, SYT16,
PARD6B, OR4K5, BTN2A3P, C1QTNF2, HORMAD1, PMAIP1, TRIP11, KLHDC8A, KRTAP12-3, TM4SF5, MAGEA2, LOC643367, FBXO40, G2E3, THOC3, SULT1A4, MAGEB10, PAX4, TRIM25, PIP4K2A, AK2, APOM, JOSD1, TRAPPC2, ANO10,
NAP1L2, TYMSOS, HABP4, SLC16A7, ERICH6, GABRA1, IVNS1ABP, PRPF38B, BHLHE41, CABYR, CDKN1A, IL25, YIF1B, POLDIP2, HYDIN, TEX12, CA1, PLEKHA8, SPINT2, ARHGAP39, MARCHF9, FLJ27255, DSTYK, MC3R, IKBKE-AS1,
SFTPA2, IFT81, MAPK8IP2, ECH1, SLC2A2, CCL11, SURF6, HSD11B1, ANKRD45, CBLL2, ZFP28, ADORA3, OR5H15, CXCL3, SLC43A3, SP6, TIAM1, LGALS3, PCDHGC3, MYT1L, TPP1, ZSWIM1, HLA-DRB5, NECAB1, CLEC4M,
WFDC6, WDR5B, CSF2RB, DDX3X, FLACC1, UVRAG, ZNF252P-AS1, COL4A6, OR5M11, ACOT8, CT45A1, OR1B1, SEC23IP, DAB1, OR7A5, MRPS7, TACR3, ERV3-1, UQCC2, ASCC2, ESM1, RBFA, FBXO16, CES1, TNNC2,
MYOT, CD300LB, USH2A, ARFGEF2, MTHFR, APIP, GYPE, MCEMP1, RHOD, H2AJ, EMB, TEAD4, CTSK, ETFDH, SORCS1, ZBTB10, MRTFA, RIOX1, LRRC37B, TNFSF4, IL36B, NELFE, P2RY10, IL18, HDGFL1,
CSGALNACT1, ZNF674, SWSAP1, MRFAP1, BCAS1, LBR, PSMD3, ZIC1, PGBD5, PLGLB2, PRDM7, TOMM34, TTBK2, RAD18, MRPL37, CARD14, HSPA5, PCLAF, SIRPA, FAM9B, MATN1, MS4A6E, COPZ2, OR51B4, TLE4,
CR1, DYNLL2, SARM1, TCERG1, TAGAP, CACNA1B, NRG3, OR2A7, ZBTB25, SLC9A6, ZRANB3, LAYN, KLK1, LRTOMT, PLG, SUMF2, DCTD, RAB5B, H3C11, LOC441233, MTRF1L, GGA3, APLP2, FLJ16423, EIF2A,
TYW1, HLA-DQB2, H2AC1, GPX2, COQ9, ADAMTS17, COLGALT2, RHOH, TVP23C, KCNE5, XPO7, SLC35A4, TPRA1, SLC39A11, ABHD16B, STK4, TEP1, CMA1, ATM, KCTD10, TRIM16, ZDHHC21, PHACTR1, CNNM4, OR8U1,
ITIH5, IL1R1, ILKAP, CENPA, TMEM60, TAS2R38, PPP3CB, TEK, ABHD10, SAFB, PSMB3, DZIP1L, ZNF358, ZNHIT2, NDUFB8, HMGN1, ZBTB43, LOC51145, CBFB, TOX, DOCK8, TMEM184B, GPRC5A, BPI, SHISA5,
IL22RA2, KCNJ8, KBTBD12, FICD, ATP2B4, LTN1, FAM106A, DEFB115, MTMR1, MANEAL, ADGRV1, RASSF8, GPR37, HNF1B, ANAPC15, HOXC8, MED7, RPRM, CCDC73, ZNF691, CRYZL1, SUMO1, OR10T2, KATNAL2, KRT34,
PTGR2, PXMP4, CASC2, LCA10, CPNE1, UBE2J1, OR2T6, FAM177A1, PSMA3, FCRL2, RNF14, COL4A5, KCNAB1, LTO1, PITX3, VN1R1, PDHA2, SNX2, SGO1, MANBAL, ELSPBP1, RANBP10, HMX1, PLD3, PNKD,
ABHD14A, PCDHA13, MGAT2, MYNN, FMNL3, TJP2, ADAM23, HACD4, SEC22A, PTPN18, TFAP2B, OR13C9, ARL16, FAT2, IGSF22, ORMDL3, FCGR2A, STK38L, FKBP9P1, CFAP52, ZIC4, ESRRG, ABCA1, TTC1, ZHX2,
ISX, ABRAXAS2, ABHD14B, ZNF317, DCAF8, HTRA2, DEFB109A, CTF1, OR4D10, ANKRD35, ARFGEF3, ZNF277, BMP8A, FLJ41327, RFX1, SDHC, PECR, NTSR2, DCHS1, C1QL2, PPP1R3D, HPS4, G3BP1, PMCHL2, KIF4A,
SHANK2-AS3, IGSF1, OSBP, PARP8, COMTD1, IL19, MRPL46, CCNB2, CDRT4, SLC18A1, LRRC37A5P, OR4F5, IL38, MAP1LC3C, CAPN3, ANGPTL6, ZNF587, KCNK6, MAP3K12, ZNF208, CNOT6L, SPRR1B, AIDA, FLNC, OR5AN1,
ANG, TXNDC12, TOP3A, CLN8, FER1L6, CLIC1, ERVK-6, KRTAP19-5, CPNE8, STEEP1, ZNF395, ZNG1B, ATPAF1, OR10P1, IL20, CELA3B, KCNA4, WBP1, SH3BP4, LRRC28, RNF175, BDNF, TM7SF3, ADAM2, TCEAL9,
GIMAP7, MRPS12, MYO1B, RNASE4, SULT1A3, ST8SIA1, CHRNE, HOXB9, TMEM64, BSPRY, LGI1, WWOX, TNKS2, CCR5, TIMM17A, ZNF229, GALNT17, SMC1A, SPRY1, DYNLT1, OR5M8, SBDS, NPR3, EHBP1, PDCD2L,
MYOG, DTNB, SKIC3, AGXT, DMBT1, SSX7, PRRT3, PAK1, SPATA17, TNFAIP1, SAGE1, ZNF431, SPTY2D1, C9, ALDH7A1, PCDHGA11, PGAP4, OR4B1, SLCO2A1, ATF7, KRT3, PCGF2, EXO1, ALDH4A1, HOXA2,
UGGT1, LINC01560, VOPP1, CD300E, GPATCH2, MNDA, ASPM, HMGCS2, MS4A4A, SNX21, ZNF70, ITGB3, XRN1, NSRP1, MMP20, BTBD7, SMC4, CDHR5, GPR158, RNASE2, ZNF597, PRUNE1, USP37, ABL1, CKAP4,
SLC39A1, WNT5B, FER1L6-AS1, OR2T10, CAPZB, H4C15, OR51M1, PCNX3, LHX8, IFITM1, APBB3, UNC79, SIRPB1, ATP11B, MROH8, SPATA6L, RAD51C, TXNDC16, ARAP1, CNTNAP2, OR2G3, YIF1A, NPB, BIN2, OR5AU1,
NOVA1, DDR2, USP54, CHST15, SH2D4A, DNAL4, CDIN1, SPIRE1, USP5, GIMAP8, C9orf153, B4GALNT1, HNRNPAB, ZNF609, PCDHB11, ZNF582, DOK2, EFNA1, MYO1A, NUP210, KIAA1549L, ECRG4, CD46, KRT4, PGLYRP1,
GBF1, MRPL33, TRAIP, H4C3, FLVCR1, CA6, SLC6A1, GABRB3, SORBS1, CIAO1, SCAND2P, TBC1D10B, NUBP2, BAG6, OR8B4, PRKCH, RGS20, HLA-DPB1, CALHM2, EIF2AK3, FOXO3, PCDHB6, RNASE3, GKAP1, ITIH6,
CD68, NIPSNAP3A, CPA3, MAMLD1, PPP3R2, RPS6KA5, AR, SEMA3A, C15orf40, SPDYC, CHRM5, OR1L1, NSMCE1, PLEKHG3, COL22A1, G6PC1, POLR2M, GJD4, BMP1, OR1S1, AAA1, E2F1, PARP6, SPTSSB, BCS1L,
GPSM3, ZP4, ELOA3P, VTI1A, BMF, FCN2, FAM217B, OR10V1, ZNF593, SEPTIN9, DACH1, THSD4, MRPL15, FAM181A, FYN, RASSF2, MYO5A, FKBP14, SFTPA1, GPX3, FAM153A, GFI1B, NR1I2, NMNAT2, PDHX,
FOXA1, PRKACG, KRTAP10-5, ITGA4, TWF1, SLC9A7, CLEC4F, TMED7, TSACC, PAGE3, ZNF141, PTAFR, NLGN3, OSBPL2, PRKAR2A, PLEKHH2, PBXIP1, TEX101, OR5B17, MSH5, LRRC2, KIR2DS4, HOXB3, JTB, SMA4,
PDIA6, KRABD4, GSTA1, NOTCH2NLA, GDAP1L1, COL10A1, PRAP1, LILRA1, CCDC68, OTX2, MAGI3, PXDNL, HYCC1, FRRS1L, SLFN5, GRB14, KIF22, ZNF236, DNAH5, FLJ40288, GYPA, S100A11, DMD, ZSWIM3, CCL14,
DNAJB14, KRTAP4-11, CD69, IFT20, KPNA1, HTR4, ARR3, PPM1B, BCL7C, OR9I1, CCDC27, HSD17B10, R3HDM1, LAMA3, ZFHX3, CNBD1, TUB, DCLRE1A, DNAI3, CIDEB, DLGAP5, FKBP8, EGR4, KPNA4, S100P,
KRTAP19-7, MRPS5, FAM110B, PLD5, INTS4, RGS10, XKR4, HEYL, ETV1, CHST8, SOX17, RHOBTB3, LHPP, TARS1, HSPG2, LRSAM1, BATF, RUVBL1, HNRNPC, EDN3, EVI5L, PXYLP1, ESF1, DOCK4, NTM-AS1,
OVOL1, TF, FOXE1, MC5R, TLN2, WDR11, NAIF1, NOXO1, AKAP6, NFASC, ZNF71, SLC7A3, AGXT2, SLC24A4, CEACAM3, CERK, OMA1, CHIA, TLN1, FAM86C1P, OR6S1, ZBTB7B, SPAG7, ZNF639, KLF9,
CD180, EDN1, PLA2G12B, MYLK, CXCL14, HAL, ADHFE1, LIMS3, OR4K17, NSUN3, PRG2, NSG1, PACRG, CYP3A43, ZNG1E, INCA1, CAMKMT, SOWAHC, CDCA3, H4C14, RFX4, DNM2, FZD3, OLFML3, SPA17,
GALNT16, ATP6V0D2, CCL16, SIL1, LYLDT1, IL1RAPL1, NBR1, REG1B, H2BC1, NPAT, FCER1A, OTULINL, NELL1, OR13G1, PLEKHH1, CNTN1, KLF17, NDUFA9, HEATR9, PCNX1, MEOX1, LPAR3, TNR, PPP2R5A, ARVCF,
MS4A6A, DSCAM, SLC26A7, PNMA1, MRPL9, TAF1C, SMCP, PAIP2, DIO1, FOXR2, FAH, SOS2, LAX1, F11R, PGAM4, PSMC5, HMGB4, MRPL14, LSG1, SYTL3, OR10A4, C1QTNF3, FABP7, BNIPL, MGP,
SEMA4A, CLN3, RNASE10, FGFR1OP2, DEFA1, FSIP1, MTFR1, STPG1, WIPI2, KCNJ6, LGALS9, TLNRD1, MITF, VASH1, ATF7IP2, MRFAP1L1, YBX1, LCN15, KCNC4, DNAJC19, SOX9, ADSS2, PDIA5, CHST2, ZNG1C,
SLC2A8, MLH1, CEP135, CCL15, ASPSCR1, SHLD2, MAPK1IP1L, WDFY4, ADH1B, OR13C5, OSCP1, KRTAP23-1, CNTF, ALKBH5, DTX3L, AAK1, ASB12, IRF6, TRIM55, RHOU, PITPNM2, PPM1A, TM4SF18, ADPGK, TANGO2,
GPR55, TRIP10, EHD1, PAX9, NAPEPLD, TLCD5, TAAR1, NKX3-2, STRN, H4C13, AKR1B10, ZNF680, HNRNPA1, OR2F2, TEX2, SNX18, DOCK8-AS1, TNFRSF19, EMSY, PARP9, SKAP1, PACSIN2, CCL28, ARL4A, FGF6,
OR4S1, PPBP, COPZ1, CDH26, OR10A2, BTD, NCKIPSD, CMSS1, OR1N1, OR2M2, UBE2E3, RWDD2B, SFXN2, MPZL1, TAS2R3, DNAI7, TMEM252, MYH3, SPSB3, ZNF550, ELMO2, TMEM108, RABGAP1L, EID1, CCER1,
MIR4453HG, TNS3, SERINC3, CLIC2, PHEX, LRRC8B, CCZ1B, MX1, TPRX1, PLEKHA6, CSH2, ANKRD7, ARHGAP24, ROPN1B, PTGER4, SPTBN2, SP1, TMCC2, NHLH1, SULT1C3, ATP6AP1, CAPN9, ZNF595, CARD8, HNRNPL,
NDUFA3, OR5AK2, ZNF281, SULT1C2, BOLA2B, FCRL3, USP16, SLC23A2, TNFSF8, HLA-G, SLC66A1, FBXO8, RAB6C, GRIN3A, AKAP3, SFXN3, ANXA4, MUS81, PPM1K, SH3GL1, CCDC28A, KRT38, IL37, GOLPH3L, CACNG1,
REG4, FHL3, LRRC15, OR4F4, VPS45, TTC23, SLC6A14, ZNF398, PRRG3, DUSP10, WWC2, ZNF540, NR0B1, FLJ44635, RYR1, RFT1, PREPL, ZDHHC12, ACTC1, SRGAP2, GRAP, NTM, NINJ2, CAND1, ZNRF2,
RNF5, PPP1R17, QNG1, LOC389607, ATG14, MTRR, ATP5F1B, DOCK1, PWP1, AUP1, WHRN, FOXD4, CLDND1, JPH1, CEACAM6, GPHB5, CNTD1, POTEA, HLA-A, RASGRF2, ACKR1, SOD3, GHR, GON7, CAPSL,
CYP2C18, SNX11, BUB1, DMC1, CCDC3, PCDHGA10, FBXL22, IRS4, MAP3K15, SFPQ, HSPBAP1, ZC3H10, FBXO32, SKIC2, PGBD4, MSI2, IKZF2, UGP2, SIX6, OPRD1, DHX8, DGKI, SYT14P1, ACSM6, NLRP12,
MS4A7, EFCAB3, CLSTN2, GPR45, RP9, ZNF439, PCDHGC5, KCNA3, C1orf141, MEIS1, OLFM4, DEFA3, C6, LYSMD2, ALKBH3, GATD3, OR5P3, FLJ41170, TEX56P, STX8, PIP5K1A, ZNF513, BBS1, ACYP1, EVA1C,
OR10H1, THUMPD1, SFXN5, ITSN1, KMT5C, CDK4, TMEM63B, TRAFD1, GARIN3, FLVCR1-DT, KRT8P12, DUSP21, STRIP2, PRR5, SYT12, OR2AG1, RBP1, RBM15, PHOX2A, DAPK2, SIPA1L2, KRT32, SPRR2D, ITFG2, RP1,
MRPL49, BPNT2, DXO, ST3GAL5, KCNC2, TCN2, TARBP2, BCAS3, ARHGAP6, EMILIN2, OFD1, LILRB1, WFDC5, KIF12, CPA2, AFG2B, KIF2B, FLJ45831, LNPK, WDR87, TAS2R4, MTOR, IFI44L, MYO1D, SMYD4,
MAS1L, PPIF, LCP1, RGCC, DUSP29, PRPF19, ZNF485, TPRG1, PROKR1, DNASE2B, LINC02868, GLT1D1, ZNF106, WIPF1, MACO1, AKAP14, DRC2, CREG1, OXR1, UTP11, TUBB4B, OR5C1, STARD7, SCARA5, LAMC2,
CSH1, MS4A2, U2AF1L4, SAP18, ADRB1, GPR87, BACH2, HELB, PRKAG3, UBA2, PTGER2, GDA, ANP32A, RMP64, NLK, GJA8, NAV1, LINC00272, PRMT2, NRN1L, NPLOC4, RPA4, MBNL1, OR4C12, SSNA1,
SAP30, FABP5, NOMO2, SLAMF6, PLPP4, FLAD1, SDR9C7, CST9, L1CAM, LINC02880, IFTAP, LGR4, EHF, DDI1, CTDP1, DNAJC13, CDK19, RBMX, ADORA1, DMAC2L, AMT, SHMT2
